Gene set: TG(18:1(11Z)/18:4(6Z,9Z,12Z,15Z)/20:3n6)
Species: Homo sapiens
Database: Harmonizome dataset HMDB Metabolites of Enzymes
Link: http://www.hmdb.ca/metabolites/HMDB49585
Set type: metabolite
Association: protein-metabolite associations by manual literature curation
Measurement: association by literature curation

Genes (34):
- CPT1B (carnitine palmitoyltransferase 1B)
- MOGAT3 (monoacylglycerol O-acyltransferase 3)
- MOGAT1 (monoacylglycerol O-acyltransferase 1)
- APOB (apolipoprotein B)
- MOGAT2 (monoacylglycerol O-acyltransferase 2)
- APOA4 (apolipoprotein A4)
- LIPE (lipase E, hormone sensitive type)
- CPT2 (carnitine palmitoyltransferase 2)
- LIPA (lipase A, lysosomal acid type)
- CD36 (CD36 molecule (CD36 blood group))
- APOA1 (apolipoprotein A1)
- P4HB (prolyl 4-hydroxylase subunit beta)
- DGAT2 (diacylglycerol O-acyltransferase 2)
- APOA5 (apolipoprotein A5)
- APOE (apolipoprotein E)
- PLB1 (phospholipase B1)
- PNLIPRP2 (pancreatic lipase related protein 2 (gene/pseudogene))
- CES1 (carboxylesterase 1)
- APOC3 (apolipoprotein C3)
- CETP (cholesteryl ester transfer protein)
- DGAT1 (diacylglycerol O-acyltransferase 1)
- PNPLA3 (patatin like domain 3, 1-acylglycerol-3-phosphate O-acyltransferase)
- PNPLA4 (patatin like domain 4, phospholipase and triacylglycerol lipase)
- MTTP (microsomal triglyceride transfer protein)
- PNLIP (pancreatic lipase)
- LIPF (lipase F, gastric type)
- LIPC (lipase C, hepatic type)
- CEL (carboxyl ester lipase)
- LPL (lipoprotein lipase)
- CPT1A (carnitine palmitoyltransferase 1A)
- SLC27A1 (solute carrier family 27 member 1)
- PNLIPRP1 (pancreatic lipase related protein 1)
- LIPG (lipase G, endothelial type)
- MGLL (monoglyceride lipase)
